Organism: Homo sapiens
Source: Harmonizome dataset CCLE Cell Line Gene Expression Profiles
Set type: cell line
Association: gene-cell line associations by differential expression of gene across cell lines
Measurement: gene expression by microarray

High expression (295):
TMED6, NMUR2, TMEM106B, ERLN, WDR44, ELOB, METTL15, CMTR2, RPL13P5, FKSG29, HKDC1, BACH1, PARD6B, CALB2, STN1, ZNF341, CXorf38, CNGA1, MIA2, CDHR2, SMIM5, PROCR, TMEM131, TMEM87B, SEPSECS,
FCSK, ANKMY2, ANXA4, LOC284865, SLC15A1, SUMO1, HTATIP2, MMRN2, AMN1, PTPRH, DSTNP2, SLC16A5, AGBL2, GALNT7, FRYL, BDNF-AS, OCIAD1, B3GAT3, TMEM219, GPR37, SOCS6, TMEM128, NCEH1, ADAM9, LGALS2,
RAB10, ZMAT1, DPY19L2P3, CYB5B, ARHGEF26, ETAA1, SLC66A3, OMA1, SLC16A4, AKIP1, KLHL4, SYCN, NEURL3, SLCO1B3, PLA2R1, RPE65, LIPH, LOC100506713, RESF1, UNC93B1, RSPH3, ALDH3B1, TMEM150A, ADAM28, STYK1,
FNDC3B, LOC284080, ASPHD1, VRK2, SLC22A3, LINC02901, CEP126, TTC32, HMGCL, ALG10B, SLMAP, STK16, HSD17B3, PON3, MMP24, CSF2RA, TKFC, TMEM17, OOSP2, ULBP1, VSIG10, KIR2DL1, HOXB4, MALAT1, MYOF,
TM4SF4, PCDH7, PBLD, PRPS2, CUL4B, IL10RB, ITGB4, PAQR7, UNC50, VNN1, MITD1, PPM1B, ADGRG2, TMEM182, ZNF721, GDA, REEP3, USP54, LINC00113, ITGA10, ST3GAL5, ABCC13, SKAP2, BIRC3, LYRM1,
SMIM19, CATSPER1, PLA2G1B, CCL28, MRPS6, ZSWIM5, C12orf75, PIGG, YBEY, TGFBR2, EDEM2, IGFBP1, TMEM144, TTC27, SPATA31G1, SLC5A3, HIBADH, NDE1, SNCG, TXK, C11orf40, LGALS8, APOBEC3D, C5, HADHB,
ECHDC2, LEMD1, SLC35D2, RELL1, SPG11, DOK7, CRYM, NMB, ARL6IP1, HOXB3, ARHGAP12, TMEM151A, TMEM267, ANKRD2, WIPF3, HS1BP3, XPNPEP1, FIGN, ACSM3, NFAT5, CITED4, CARD18, SMPX, ERICH6, AQP4,
SEC24B-AS1, LMX1A, STPG1, SULT1A1, DSCAML1, SPSB2, COA5, CLEC4G, SP140L, MBTPS2, LIPT1, CLEC1B, LYPLAL1, LOC285627, CDIN1, VXN, GCHFR, COX15, ARHGAP18, GFPT1, TAS2R39, TMEM80, GNPDA2, EZR, QNG1,
LGR4, BIRC2, SPACA7, ATRAID, TMEM33, NME3, EHD1, TK2, CLN5, CHM, TRIM5, AQP4-AS1, USP25, SLC35A3, AMBRA1, CCDC85A, BCAR1, SCARA5, NR5A2, SGK2, NEDD4, GH2, C5AR1, GRAMD1C, COXFA4L3,
ANXA2P3, NNMT, PSMD7, ABCA13, ADAMTSL3, C11orf65, LOC100129098, TMEM68, SORL1, MBP, STMN3, KCMF1, IL20RB, LOC100507391, DEFB121, CLDN1, VPS26C, GRPR, LOC100506125, BCO1, ANKRD1, BTBD16, AFDN-DT, LIPA, PABIR3,
TMED5, ARHGEF18, MAN2B2, INSL3, SNX8, DHFR2, DEMA1, LOC286059, GCFC2, MAP1LC3B, ARHGEF26-AS1, VN1R2, SLC22A9, DENND6A, XRCC4, EML4, MANSC1, HOXB2, MRPS10, FAM53A, PTGR2, DCUN1D4, MACF1, LRRIQ3, CPEB2,
EHBP1, TCIRG1, LOC100505938, EIF2S2, CHST9, SPATA6L, PKHD1, CPNE8, TMEM129, MAGT1, LINC00309, AKAP14, BOD1L1, SELENOF, MGAT4B, OR2W1, TRAV17, PPP1R1C, LONRF2, AKR7A3

Low expression (203):
PIP4P1 ATP4A CHD8 PPP6R1 MAP1S ZNF324 DNAAF8 DNLZ C14orf119 ABL1 KCNT1 FAM187B RNF31 NEDD8 ACLY LIMK2 LSMEM2 NGDN RSPO4 DTX1 DIO1 TOX4 CST9 CIZ1 UBAC1
SIN3B TTC5 CNP LIG3 POLR2F KLC1 SLN HNRNPK SUGP1 RABAC1 PSAT1 RPP14 SNORD8 ACSS1 SAMD1 KLF13 CIPC FRY-AS1 ATRIP POLR3F SCN10A APEX1 PREP BICD2 MRTFA
MFAP3 HECTD1 ACSM1 RNF24 AREL1 MYH2 AARS2 ZNF414 TINF2 MYO9B ABCC5 ZNF398 SRF DNMT3B ZNF442 HNRNPA0 IMPDH1 UCKL1 WDR6 MRPL4 CLDN6 IPO4 SETMAR TMEM201 FKBPL
PPP1R12C PAGE5 MLLT1 RANBP3 ZNF212 GPATCH8 FHL3 POM121L9P FRAT2 RUNDC1 CDCA4 ARMC6 TPST2 G2E3 DHX8 TSTD2 INPP5J ANKRD54 TIMM29 SDR39U1 GPI LRRC8C-DT PRMT2IP SNAPC4 DHX16
GRAMD1A DNAI3 SBF1 CABIN1 POMT2 UBE2M MAPKAPK2 DAXX IQCC SRPK2 PASD1 ZNF746 HSPBP1 TAF6 BRD4 PABIR1 MEX3B CYP2A7 PTRH1 ARGLU1 RPPH1 WDR70 MACROH2A1 CDC37 FBXW2
PBRM1 SMAD7 FMR1NB SLC39A3 KDM2B PACSIN1 LIMK1 KRTAP4-12 DENND4B TIMM50 CDS2 KLC4 MED22 OR2B3 ZBTB45 UBE2O TM4SF20 URM1 MROH9 SLC27A4 MAVS CDC5L ABCF1 MAS1L NCOA5
WDR91 MED26 C19orf25 ACSS3 SDHAF1 PIAS4 ANKRD37 FBH1 E2F3 NELFB RABGGTA CD8A ZBTB43 COPE ANAPC2 SAMTOR YTHDF1 HCG18 KHNYN C3orf70 SPEF1 YLPM1 RBM38 CDK20 SLC5A12
GCDH DDX24 DCAF11 DUS3L IFT20 CALM1 GPR83 OSGEP ACSL1 FOXN3 SKIL TCF19 RBM23 IL31RA NANOS3 CHD4 UMPS DZANK1 CCND3 MAP2K2 RAD54L2 DDRGK1 COMMD7 CACTIN NOL6
MRPL14 MRPL2 SNORA74A

Gene set: KP3
Human pancreatic cancer cell line, obtained from liver metastases of pancreatic tumors. (BRENDA Tissue and Enzyme Source Ontology, BTO_0003551)
